GO term: negative regulation of calcium ion import into sarcoplasmic reticulum
Species: Canis lupus familiaris
Database: Gene Ontology annotations
Description: Any process that stops, prevents or reduces the frequency, rate or extent of calcium ion import into sarcoplasmic reticulum.
Identifier: GO:1902081
Synonyms: down regulation of calcium ion import into sarcoplasmic reticulum; down-regulation of calcium ion import into sarcoplasmic reticulum; downregulation of calcium ion import into sarcoplasmic reticulum
Parent terms: is a negative regulation of intracellular transport; is a negative regulation of calcium ion transport; is a regulation of calcium ion import into sarcoplasmic reticulum
Regulates: negatively regulates calcium ion import into sarcoplasmic reticulum
Aspect: biological process
Evidence codes: IBA biological aspect of ancestor; IDA direct assay; IEA electronic annotation

Genes annotated directly (1):
- PLN (phospholamban): involved in, IDA PMID:8349590; IBA; IEA
